# NR2C2 (nuclear receptor subfamily 2 group C member 2) (part 2 of 3)

Organism: Homo sapiens
Source: GTRD 20.06
Method: at least one ChIP-seq meta-cluster of the factor in the promoter, -1000 to +100 bp from the transcription start site

Bound genes, continued:
ENSG00000258790, ENSG00000258924, ENSG00000258957, ENSG00000258999, ENSG00000259080, ENSG00000259242, ENSG00000259251, ENSG00000259265, ENSG00000259316, ENSG00000259320, ENSG00000259353, ENSG00000259441, ENSG00000259467, ENSG00000259521, ENSG00000259522, ENSG00000259556, ENSG00000259595, ENSG00000259720, ENSG00000259784, ENSG00000259867, ENSG00000259899, ENSG00000259943, ENSG00000260018, ENSG00000260101, ENSG00000260170,
ENSG00000260219, ENSG00000260233, ENSG00000260274, ENSG00000260285, ENSG00000260342, ENSG00000260404, ENSG00000260430, ENSG00000260475, ENSG00000260498, ENSG00000260526, ENSG00000260537, ENSG00000260669, ENSG00000260729, ENSG00000260735, ENSG00000260774, ENSG00000260778, ENSG00000260860, ENSG00000260927, ENSG00000261067, ENSG00000261071, ENSG00000261092, ENSG00000261239, ENSG00000261242, ENSG00000261348, ENSG00000261423,
ENSG00000261431, ENSG00000261439, ENSG00000261459, ENSG00000261553, ENSG00000261574, ENSG00000261575, ENSG00000261635, ENSG00000261717, ENSG00000261884, ENSG00000261886, ENSG00000262001, ENSG00000262099, ENSG00000262352, ENSG00000262587, ENSG00000262633, ENSG00000262660, ENSG00000262810, ENSG00000262962, ENSG00000263020, ENSG00000263293, ENSG00000263370, ENSG00000263551, ENSG00000263709, ENSG00000263917, ENSG00000263963,
ENSG00000264116, ENSG00000264772, ENSG00000264834, ENSG00000264845, ENSG00000264920, ENSG00000265342, ENSG00000265743, ENSG00000266086, ENSG00000266575, ENSG00000266904, ENSG00000266913, ENSG00000266969, ENSG00000267001, ENSG00000267002, ENSG00000267022, ENSG00000267059, ENSG00000267082, ENSG00000267120, ENSG00000267144, ENSG00000267173, ENSG00000267179, ENSG00000267188, ENSG00000267191, ENSG00000267261, ENSG00000267265,
ENSG00000267282, ENSG00000267322, ENSG00000267340, ENSG00000267360, ENSG00000267385, ENSG00000267395, ENSG00000267396, ENSG00000267416, ENSG00000267422, ENSG00000267446, ENSG00000267477, ENSG00000267519, ENSG00000267630, ENSG00000267676, ENSG00000267751, ENSG00000267827, ENSG00000267852, ENSG00000267858, ENSG00000268061, ENSG00000268107, ENSG00000268133, ENSG00000268400, ENSG00000268750, ENSG00000268784, ENSG00000268790,
ENSG00000268858, ENSG00000268870, ENSG00000268903, ENSG00000268975, ENSG00000269026, ENSG00000269032, ENSG00000269038, ENSG00000269307, ENSG00000269388, ENSG00000269403, ENSG00000269476, ENSG00000269516, ENSG00000269580, ENSG00000269590, ENSG00000269680, ENSG00000269749, ENSG00000269761, ENSG00000269921, ENSG00000269954, ENSG00000270024, ENSG00000270136, ENSG00000270316, ENSG00000270469, ENSG00000270549, ENSG00000270562,
ENSG00000270578, ENSG00000270604, ENSG00000270673, ENSG00000270689, ENSG00000270711, ENSG00000270761, ENSG00000270868, ENSG00000270876, ENSG00000271040, ENSG00000271099, ENSG00000271119, ENSG00000271192, ENSG00000271200, ENSG00000271220, ENSG00000271335, ENSG00000271361, ENSG00000271377, ENSG00000271511, ENSG00000271606, ENSG00000271779, ENSG00000271853, ENSG00000271888, ENSG00000271918, ENSG00000271991, ENSG00000272086,
ENSG00000272104, ENSG00000272146, ENSG00000272172, ENSG00000272192, ENSG00000272195, ENSG00000272273, ENSG00000272277, ENSG00000272407, ENSG00000272459, ENSG00000272523, ENSG00000272524, ENSG00000272556, ENSG00000272617, ENSG00000272647, ENSG00000272662, ENSG00000272663, ENSG00000272679, ENSG00000272721, ENSG00000272752, ENSG00000272762, ENSG00000272869, ENSG00000272894, ENSG00000272896, ENSG00000272994, ENSG00000273004,
ENSG00000273047, ENSG00000273049, ENSG00000273106, ENSG00000273154, ENSG00000273155, ENSG00000273184, ENSG00000273217, ENSG00000273269, ENSG00000273272, ENSG00000273291, ENSG00000273297, ENSG00000273331, ENSG00000273345, ENSG00000273571, ENSG00000273596, ENSG00000273674, ENSG00000273724, ENSG00000273806, ENSG00000273998, ENSG00000274322, ENSG00000274430, ENSG00000274446, ENSG00000274520, ENSG00000274605, ENSG00000274760,
ENSG00000274922, ENSG00000275163, ENSG00000275198, ENSG00000275294, ENSG00000275613, ENSG00000275674, ENSG00000275944, ENSG00000275945, ENSG00000275981, ENSG00000276388, ENSG00000276763, ENSG00000276784, ENSG00000276991, ENSG00000277072, ENSG00000277108, ENSG00000277142, ENSG00000277563, ENSG00000277583, ENSG00000277602, ENSG00000278013, ENSG00000278050, ENSG00000278144, ENSG00000278773, ENSG00000278922, ENSG00000278952,
ENSG00000278953, ENSG00000278962, ENSG00000278963, ENSG00000279140, ENSG00000279212, ENSG00000279227, ENSG00000279243, ENSG00000279259, ENSG00000279306, ENSG00000279336, ENSG00000279337, ENSG00000279362, ENSG00000279368, ENSG00000279396, ENSG00000279407, ENSG00000279430, ENSG00000279485, ENSG00000279539, ENSG00000279584, ENSG00000279605, ENSG00000279613, ENSG00000279628, ENSG00000279635, ENSG00000279673, ENSG00000279747,
ENSG00000279748, ENSG00000279753, ENSG00000279859, ENSG00000279861, ENSG00000279865, ENSG00000279879, ENSG00000279901, ENSG00000279940, ENSG00000280035, ENSG00000280057, ENSG00000280129, ENSG00000280137, ENSG00000280161, ENSG00000280187, ENSG00000280233, ENSG00000280247, ENSG00000280277, ENSG00000280311, ENSG00000280333, ENSG00000280406, ENSG00000280426, ENSG00000280671, ENSG00000280852, ENSG00000280904, ENSG00000280987,
ENSG00000281010, ENSG00000281159, ENSG00000281311, ENSG00000281501, ENSG00000281641, ENSG00000281808, ENSG00000281883, ENSG00000281938, ENSG00000282024, ENSG00000282501, ENSG00000282682, ENSG00000282718, ENSG00000282827, ENSG00000282836, ENSG00000282870, ENSG00000282988, ENSG00000282995, ENSG00000283023, ENSG00000283108, ENSG00000283142, ENSG00000283156, ENSG00000283189, ENSG00000283208, ENSG00000283299, ENSG00000283549,
ENSG00000283554, ENSG00000283563, ENSG00000283590, ENSG00000283679, ENTPD1-AS1, ENTPD2, ENTPD3-AS1, ENTPD4, ENTPD5, ENTPD7, ENTR1, ENTREP3, ENY2, EOLA2, EOLA2-DT, EP400P1, EPAS1, EPB41L1, EPB41L5, EPCAM, EPCIP-AS1, EPM2A-DT, EPM2AIP1, EPN1, EPRS1,
EPS15, EPS8, EPS8L2, ERAL1, ERBB2, ERC1, ERCC1, ERCC2, ERCC3, ERCC4, ERCC5, ERCC6, ERCC6L2, ERCC6L2-AS1, ERGIC3, ERH, ERI2, ERI3, ERICH1, ERLEC1, ERLIN1, ERLIN2, ERMARD, ERMN, ERP44,
ERRFI1, ERVFRD-1, ERVK3-1, ESCO1, ESCO2, ESD, ESF1, ESPN, ESPNL, ESR2, ESRP2, ESRRA, ESYT1, ESYT2, ESYT3, ETAA1, ETFB, ETFBKMT, ETFDH, ETHE1, ETNK1, ETNK1-DT, ETV2, ETV3, ETV4,
ETV6, EVI5, EVI5L, EVL, EVPL, EWSR1, EXD1, EXD2, EXO1, EXOC2, EXOC4, EXOC5, EXOC7, EXOG, EXOSC1, EXOSC2, EXOSC3, EXOSC4, EXOSC7, EXOSC8, EXOSC9, EXPH5, EXT1, EXT2, EXTL2,
EYA3, F11, F11-AS1, F11R, F2RL3, F5, FAAP100, FAAP24, FABP1, FABP3, FABP5P3, FADS1, FADS2, FADS6, FAF1, FAF2, FAH, FAHD1, FAHD2A, FAIM, FAM114A2, FAM117A, FAM120B, FAM131A, FAM133B,
FAM13A, FAM13C, FAM156A, FAM161B, FAM162A, FAM168A, FAM168B, FAM169A, FAM185A, FAM187A, FAM187B2P, FAM193A, FAM193B, FAM199X, FAM216A, FAM218A, FAM219A, FAM21EP, FAM222A, FAM222B, FAM227B, FAM228B, FAM229B, FAM234A, FAM239C,
FAM240A, FAM24B, FAM32A, FAM3C, FAM43A, FAM53B, FAM76A, FAM81A, FAM86B3P, FAM86C1P, FAN1, FANCA, FANCD2OS, FANCG, FANCI, FANK1, FANK1-AS1, FAR1, FARP1, FARP2, FARSA, FARSB, FASTKD1, FASTKD2, FASTKD3,
FASTKD4, FAU, FBF1, FBH1, FBL, FBLIM1, FBLN1, FBLN2, FBRSL1, FBXL12, FBXL13, FBXL16, FBXL17, FBXL18, FBXL19, FBXL19-AS1, FBXL20, FBXL5, FBXL6, FBXL9P, FBXO15, FBXO16, FBXO21, FBXO24, FBXO28,
FBXO3, FBXO30, FBXO31, FBXO36, FBXO38, FBXO4, FBXO41, FBXO42, FBXO45, FBXO46, FBXO48, FBXO5, FBXO6, FBXO7, FBXO8, FBXO9, FBXW11, FBXW2, FBXW5, FBXW7, FBXW8, FCF1, FCGRT, FCHO1, FCHO2,
FCHSD1, FCRL3, FCSK, FDPS, FDX2, FDXACB1, FDXR, FECH, FEM1A, FEM1B, FEN1, FERMT2, FERRY3, FGD2, FGD5-AS1, FGD6, FGF13, FGF14-AS2, FGF14-IT1, FGFR1OP2, FGFR3P4, FGR, FHDC1, FHIP1B, FHIT,
FHL2, FIBP, FIG4, FIRRM, FIS1, FITM2, FIZ1, FJX1, FKBP14, FKBP15, FKBP1A, FKBP2, FKBP3, FKBP5, FKBPL, FKTN-AS1, FLAD1, FLJ33534, FLJ38576, FLNA, FLOT1, FLVCR1, FLVCR1-DT, FLYWCH2, FMC1,
FMC1-LUC7L2, FMNL2, FMO1, FMR1NB, FNBP1, FNBP4, FNDC11, FNDC3A, FNIP1, FNTA, FNTB, FO704657.1, FOS, FOSB, FOSL2, FOXA1, FOXA3, FOXJ3, FOXK1, FOXK2, FOXL2, FOXL2NB, FOXO4, FOXP1, FOXRED1,
FPGS, FRA10AC1, FRAT2, FREM1, FRG1, FRG1-DT, FRG1BP, FRG1CP, FRG1HP, FRG1JP, FRMD5, FRMD8, FRS2, FRS3, FRYL, FSAF1, FSCN1, FSD1, FSD1L, FTH1P25, FTL, FTO, FTSJ1, FTSJ3, FUBP1,
FUBP3, FUOM, FURIN, FUS, FXN, FXR1, FYCO1, FYN, FYRD1, FYTTD1, FZD3, FZD5, G2E3, G2E3-AS1, G3BP1, G3BP2, G6PC3, G6PD, GAA, GAB1, GABBR2, GABPA, GABPB1, GABPB2, GADD45A,
GADD45B, GAK, GALC, GALE, GALK2, GALM, GALNT2, GALNT7-DT, GALT, GAN, GANAB, GANC, GAPVD1, GAR1, GAR1-DT, GARIN1B, GARNL3, GARRE1, GARS1, GART, GAS2, GAS5, GATAD2A, GATAD2B, GATB,
GATC, GATM, GBA1, GBA1LP, GBA2, GCA, GCAWKR, GCC2, GCDH, GCH1, GCHFR, GCLM, GCN1, GCNT2, GCNT2P1, GDA, GDAP1, GDAP2, GDF15, GDF5, GDF9, GDPD1, GDPD4, GDPGP1, GEMIN2,
GEMIN5, GEMIN6, GEMIN7, GEN1, GFAP, GFER, GFI1B, GFM1, GFM2, GFOD2, GFOD3P, GFUS, GGA1, GGA2, GGACT, GGCX, GGH, GGPS1, GGT1, GH2, GHITM, GHRL, GID4, GIHCG, GIMAP6,
GIMD1, GIN1, GINM1, GINS3, GIPC2, GIPR, GIT1, GK, GLB1, GLCE, GLE1, GLG1, GLI4, GLOD4, GLRX3, GLRX5, GLS, GLT8D1, GLUD1P3, GLYCTK, GLYR1, GMDS, GMNC, GMNN, GMPR,
GMPR2, GNA13, GNA15, GNAI2, GNAL, GNAS-AS1, GNB1L, GNB5, GNE, GNG5, GNL1, GNL2, GNL3, GNL3L, GNLY, GNPAT, GNPDA1, GNPDA2, GNPNAT1, GNPTG, GNS, GOLGA1, GOLGA2, GOLGA3, GOLGA4,
GOLGA5, GOLGA8B, GOLGB1, GOLM2, GOLPH3, GOLT1A, GOLT1B, GON4L, GON7, GOPC, GORAB, GORAB-AS1, GORASP1, GOSR1, GOSR2, GOT1, GOT1-DT, GPAA1, GPALPP1, GPAM, GPANK1, GPAT4, GPATCH2L, GPATCH4, GPATCH8,
GPBP1L1, GPCPD1, GPD1L, GPHN, GPI, GPKOW, GPN3, GPR107, GPR108, GPR137, GPR141BP, GPR146, GPR158, GPR160, GPR173, GPR176, GPR176-DT, GPRC5A, GPRC5D-AS1, GPRIN2, GPS1, GPS2, GPSM3, GPT, GPT2,
GRAMD1A, GRAMD1B, GRAMD4, GRASLND, GRB2, GREB1, GRHL1, GRHPR, GRIK1-AS3, GRIN2C, GRINA, GRIP1, GRK1, GRK2, GRK4, GRM7, GRPEL1, GRPEL2, GRWD1, GSAP, GSDMD, GSDME, GSE1, GSK3A, GSN,
GSPT1, GSTA3, GSTCD, GSTK1, GSTM4, GSTO1, GTF2A2, GTF2E1, GTF2F1, GTF2H1, GTF2H2C, GTF2H3, GTF2H4, GTF2I, GTF2IP12, GTF2IRD1, GTF2IRD1P1, GTF3C1, GTF3C2, GTF3C2-AS2, GTF3C3, GTF3C5, GTPBP2, GTPBP3, GTPBP4,
GTPBP8, GTSCR1, GTSE1, GTSE1-DT, GTSF1, GUCD1, GUF1, GUK1, GUSB, GUSBP11, GXYLT1, GYG2, GYG2P2, GZF1, H1-10, H1-4, H2AC10P, H2AC11, H2AC12, H2AC20, H2AC25, H2AC6, H2AC7, H2AC8, H2AX,
H2AZ2, H2AZ2-DT, H2BC10, H2BC11, H2BC12, H2BC15, H2BC18, H2BC21, H2BC26, H2BC5, H2BC6, H3-3B, H3C1, H3C5P, H3C8, H3P25, H3P33, H4C1, H4C3, H4C4, H4C5, H4C8, H6PD, HAAO, HABP2,
HACD2, HACD3, HACE1, HACL2, HADH, HADHA, HADHB, HAGH, HAMP, HARS1, HARS2, HAUS2, HAUS4, HAUS6, HAX1, HBD, HBP1, HBQ1, HBS1L, HCFC1R1, HCG18, HCG20, HCG25, HCG27, HCG9,
HCP5, HDAC1, HDAC10, HDAC11, HDAC2, HDAC4, HDAC4-AS1, HDAC7, HDAC8, HDGF, HDGFL2, HDLBP, HEATR1, HEATR4, HEATR5A, HEATR5A-DT, HEATR6, HECTD1, HECTD4, HECW1, HEIH, HELB, HELQ, HELZ, HEMK1,
HEMK2, HERC1, HERC3, HERPUD1, HERPUD2, HERPUD2-AS1, HEXA, HEXA-AS1, HEXD, HEXIM1, HEXIM2, HEYL, HFM1, HGFAC, HGH1, HGS, HGSNAT, HIBADH, HIBCH, HID1, HIF1AN, HIGD2A, HIGD2B, HIKESHI, HILPDA,
HILPDA-AS1, HINT1, HINT2, HINT3, HIPK1, HIPK1-AS1, HIPK2, HIRA, HIRIP3, HIST1H3B, HIVEP3, HJV, HK2, HLTF, HM13, HMBOX1, HMBS, HMG20A, HMGA2, HMGB1, HMGB3P22, HMGCR, HMGCS1, HMGN3, HMGN4,
HMGXB3, HMGXB4, HMMR, HMX3, HNF4A, HNMT, HNRNPA0, HNRNPA1, HNRNPA2B1, HNRNPA3, HNRNPAB, HNRNPC, HNRNPDL, HNRNPH1, HNRNPL, HNRNPLL, HNRNPR, HNRNPUL2, HNRNPUL2-BSCL2, HOMER2, HOMEZ, HOOK2, HOXA4, HOXA5, HOXB3,
HOXB8, HOXC10, HOXC5, HP, HPCAL1, HPD, HPF1, HPS3, HPS4, HPS5, HROB, HSCB, HSD11B1L, HSD17B1-AS1, HSD17B14, HSD17B4, HSD17B6, HSDL1, HSF1, HSF2BP, HSF4, HSP90AA1, HSP90AB1, HSP90B1, HSPA14,
HSPA1B, HSPA5, HSPA5-DT, HSPA9, HSPB6, HSPB7, HSPBAP1, HSPBP1, HSPD1, HSPE1, HSPE1-MOB4, HTATIP2, HTATSF1, HTR5A, HTRA2, HUS1, HYAL3, HYCC2, HYI, HYI-AS1, HYMAI, HYOU1, IAH1, IARS1, IBA57,
IBA57-DT, IBTK, ICAM1, ICAM2, ICAM4-AS1, ICAM5, ICE1, ICE2, ID1, ID2, ID2-AS1, IDH1, IDH1-AS1, IDH3B, IDI1, IDUA, IER2, IER5, IER5L, IFFO1, IFI16, IFI27, IFIH1, IFIT3, IFITM1,
IFNA2, IFNAR1, IFNGR1, IFRD1, IFRD2, IFT172, IFT20, IFT38, IFT43, IFT46, IFT56, IFT70A, IFT70B, IFT74, IFT80, IFTAP, IGBP1, IGDCC4, IGF1R, IGF2BP3, IGFL2-AS1, IGHMBP2, IGHVII-62-1, IGKC, IGLV4-60,
IGLV6-57, IK, IKBKE, IKBKG, IKZF2, IKZF4, IL11RA, IL12A-AS1, IL19, IL1R1-AS1, IL1R2, IL1RAP, IL23A, IL27RA, IL40, IL4I1, IL5RA, IL6ST, ILF3, ILF3-DT, ILK, IMMT, IMP4, IMPA1, IMPA2,
IMPACT, IMPDH2, INAFM1, INCENP, ING1, ING4, ING5, INHBC, INIP, INO80, INO80B, INO80B-WBP1, INO80E, INPP5B, INPP5D, INPP5F, INPP5K, INPPL1, INSIG2, INSR, INTS1, INTS10, INTS12, INTS13, INTS14,
INTS15, INTS2, INTS3, INTS4, INTS5, INTS6, INTS6-AS1, INTS6L, INTS9, INVS, IP6K1, IPO11, IPO13, IPO4, IPO5, IPO7, IPO8, IPPK, IQANK1, IQCE, IQCH, IQCH-AS1, IQCK, IQCN, IQGAP3,
IQSEC1, IRAG1-AS1, IRAK1, IRF2BP1, IRF3, IRF7, IRF9, IRGQ, IRX5, IRX6, ISCA1, ISG20L2, ISL2, ISOC2, IST1, ISY1, ISY1-RAB43, ITFG2, ITGA1, ITGA7, ITGAV, ITGAX, ITGB1, ITGB1-DT, ITGB2,
ITGB2-AS1, ITGB3BP, ITGB7, ITIH4, ITM2C, ITPA, ITPR1, ITPR1-DT, ITPR2, ITPRID2, ITSN1, IVNS1ABP, IWS1, JADE1, JADE2, JAGN1, JAKMIP1, JARID2, JCAD, JKAMP, JMJD1C, JMJD4, JMJD6, JMJD8, JMY,
JPT1, JPX, JRK, JRKL, JTB, JTB-DT, JUNB, JUP, KANK2, KANSL1, KANSL2, KANSL3, KARS1, KAT14, KAT2A, KAT5, KAT6B, KAT7, KAT8, KATNA1, KATNAL1, KATNB1, KATNBL1, KATNIP, KAZALD1,
KBTBD2, KBTBD4, KBTBD6, KBTBD6-DT, KBTBD7, KCNAB2, KCNC4-DT, KCNH4, KCNJ2, KCNMB4, KCNQ1OT1, KCP, KCTD10, KCTD16, KCTD19, KCTD2, KCTD21, KCTD21-AS1, KCTD3, KCTD5, KCTD7, KDELR1, KDM1A, KDM1B, KDM2A,
KDM3A, KDM4A, KDM4B, KDM4C, KDM4D, KDM5A, KDM6A, KDM6B, KDM8, KDSR, KEAP1, KGD4, KHDC4, KHDRBS1, KHDRBS3, KHSRP, KHSRPP1, KIAA0232, KIAA0319L, KIAA0825, KIAA0930, KIAA1143, KIAA1217, KIAA1328, KIAA1586,
KIAA1671, KIAA1958, KIDINS220, KIF15, KIF18A, KIF1B, KIF20A, KIF21B, KIF22, KIF23, KIF23-AS1, KIF2A, KIF2C, KIF3B, KIF3C, KIF4A, KIF5C, KIF6, KIF9, KIFC3, KITLG, KLC1, KLC2, KLC4, KLF11,
KLF16, KLF7, KLHDC10, KLHDC2, KLHDC4, KLHL12, KLHL13, KLHL18, KLHL20, KLHL24, KLHL26, KLHL28, KLHL32, KLHL42, KLHL5, KLK13, KLK2, KLK4, KLLN, KLRG1, KMT2A, KMT2B, KMT2C, KMT2E, KMT5A,
KNOP1, KNSTRN, KPNA5, KPNB1, KPNB1-DT, KPTN, KRABD1, KRABD1-AS1, KRABD2, KRABD4, KRAS, KREMEN1, KRIT1, KRR1, KRT10, KRT10-AS1, KRT18, KRT223P, KRT8, KRT8P6, KRTAP2-4, KRTAP5-AS1, KRTCAP2, KSR1, KTI12,
KTN1, KYAT1, KYNU, L2HGDH, L3HYPDH, LACTB, LACTB2, LAGE3, LAMA3, LAMC1, LAMC3, LAMP1, LAMTOR1, LAMTOR2, LAMTOR3, LAMTOR4, LAMTOR5, LAMTOR5-AS1, LANCL1, LANCL2, LAPTM4A, LARGE1, LARP4, LARP4B, LARP7,
LARS1, LARS2, LAS1L, LATS1, LBHD1, LBR, LBX2, LBX2-AS1, LCDR, LCK, LCLAT1, LCMT1, LCMT1-AS1, LCMT2, LCN2, LCNL1, LCOR, LCORL, LDAH, LDB1, LEF1, LEF1-AS1, LEKR1, LEMD2, LEMD3,
LEO1, LEPR, LEPROT, LEPROTL1, LETM1, LETMD1, LGALS3BP, LGALS8, LGALS8-AS1, LGALS9, LGMN, LGR4-AS1, LGR5, LHFPL2, LHFPL5, LHPP, LIAS, LIAT1, LIF-AS2, LIFR-AS1, LIG1, LIG3, LIG4, LILRB3, LIMA1,
LIME1, LIMS1, LIN28B-AS1, LIN37, LIN54, LIN7C, LINC-ROR, LINC00200, LINC00240, LINC00339, LINC00426, LINC00427, LINC00466, LINC00467, LINC00471, LINC00488, LINC00540, LINC00552, LINC00574, LINC00607, LINC00612, LINC00652, LINC00661, LINC00662, LINC00665,
LINC00667, LINC00668, LINC00690, LINC00853, LINC00867, LINC00886, LINC00933, LINC00958, LINC00964, LINC00989, LINC01007, LINC01011, LINC01014, LINC01056, LINC01098, LINC01107, LINC01115, LINC01124, LINC01128, LINC01134, LINC01153, LINC01204, LINC01215, LINC01264, LINC01270,
LINC01275, LINC01285, LINC01300, LINC01315, LINC01347, LINC01353, LINC01399, LINC01410, LINC01411, LINC01426, LINC01433, LINC01538, LINC01547, LINC01558, LINC01567, LINC01572, LINC01605, LINC01629, LINC01635, LINC01671, LINC01692, LINC01732, LINC01775, LINC01824, LINC01843,
LINC01962, LINC01970, LINC02024, LINC02028, LINC02068, LINC02139, LINC02166, LINC02194, LINC02210, LINC02213, LINC02226, LINC02243, LINC02251, LINC02281, LINC02289, LINC02371, LINC02404, LINC02418, LINC02453, LINC02458, LINC02525, LINC02569, LINC02579, LINC02583, LINC02608,
LINC02654, LINC02683, LINC02716, LINC02724, LINC02739, LINC02790, LINC02848, LINC02868, LINC02877, LINC02899, LINC02985, LINC02987, LINC03002, LINC03009, LINC03014, LINC03015, LINC03048, LINC03063, LINC03099, LINC03133, LINC03227, LINC03235, LINS1, LIPA, LIPT1,
LIPT2, LIPT2-AS1, LIX1L-AS1, LL0XNC01-250H12.3, LLGL2, LLPH, LLPH-DT, LMAN1, LMAN2, LMAN2L, LMBR1, LMBRD1, LMBRD2, LMF2, LMNA, LMNB2, LMNTD2, LMOD3, LMTK1, LMTK3, LNC-RHL1, LNCATV, LNCMB1, LNCOC1, LNCOG,
LNP1, LNPEP, LOC100130331, LOC100419572, LOC100419654, LOC100420066, LOC100420880, LOC100421868, LOC100505942, LOC100506405, LOC100507250, LOC100652758, LOC100996437, LOC100996660, LOC101060119, LOC101927588, LOC101927896, LOC101928053, LOC101928087, LOC101928525, LOC101928532, LOC101929270, LOC101929408, LOC101929457, LOC101929566,
LOC101929609, LOC102723324, LOC102724023, LOC105274304, LOC105369167, LOC105369736, LOC105369885, LOC105369908, LOC105370532, LOC105370777, LOC105371062, LOC105371430, LOC105371824, LOC105372295, LOC105372430, LOC105372441, LOC105372480, LOC105373223, LOC105373974, LOC105375743, LOC105376292, LOC105376350, LOC105376654, LOC105376944, LOC105378933,
LOC105379327, LOC107984643, LOC107984948, LOC107986208, LOC107987282, LOC124900193, LOC124900275, LOC124900339, LOC124900372, LOC124900430, LOC124900527, LOC124901075, LOC124901355, LOC124901405, LOC124901604, LOC124901619, LOC124902013, LOC124902280, LOC124902333, LOC124902453, LOC124903031, LOC124903629, LOC124903667, LOC124903670, LOC124904048,
LOC124904382, LOC124904478, LOC124904522, LOC124904642, LOC124904669, LOC124904917, LOC124905013, LOC124905119, LOC124906209, LOC124906346, LOC124906348, LOC124906712, LOC124907725, LOC127814295, LOC284788, LOC93429, LOH12CR2, LOLI1, LONP2, LPAR5, LPCAT2BP, LPCAT3, LPIN3, LPXN, LRCH3,
LRCH4, LRG1, LRGUK, LRIF1, LRP12, LRP3, LRP6, LRPPRC, LRRC1, LRRC2, LRRC27, LRRC28, LRRC36, LRRC37A5P, LRRC37B, LRRC40, LRRC41, LRRC43, LRRC45, LRRC46, LRRC47, LRRC49, LRRC51, LRRC57, LRRC58,
LRRC59, LRRC69, LRRC8A, LRRC8C, LRRC9, LRRCC1, LRRFIP2, LRSAM1, LRWD1, LSG1, LSM1, LSM10, LSM5, LSM6, LSM7, LSM8, LSMEM1, LTA4H, LTAP1, LTB4R2, LTBP3, LTBP4, LTBR, LTN1, LTO1,
LUC7L, LUC7L2, LUC7L3, LUCAT1, LYL1, LYLDT1, LYNX1, LYPD3, LYPD5, LYPLA2, LYPLAL1, LYPLAL1-DT, LYRM1, LYRM7, LYSMD1, LYSMD2, LZIC, LZTFL1, LZTR1, LZTS2, LZTS3, M6PR, MAB21L3, MAB21L4, MACF1,
MACO1, MACROD1, MACROH2A1, MAD2L1, MAD2L1BP, MADCAM1, MAEA, MAF1, MAFG, MAGEA12, MAGEB1, MAGEF1, MAGI2, MAGI2-AS3, MAGOH, MAGOH-DT, MAGOHB, MAIP1, MAK16, MALAT1, MALSU1, MAMDC4, MAML3, MAN1B1, MAN2A2,
MAN2C1, MANBAL, MANEA-DT, MANF, MANSC1, MAP1LC3B, MAP1LC3B2, MAP1S, MAP2K5, MAP2K5-DT, MAP2K7, MAP3K11, MAP3K12, MAP3K13, MAP3K20, MAP3K3, MAP3K4-AS1, MAP3K6, MAP3K7, MAP3K7CL, MAP3K9, MAP3K9-DT, MAP4K1, MAP4K3, MAP4K5,
MAP7, MAP7-AS1, MAP7D2, MAPDA, MAPK13, MAPK1IP1L, MAPK3, MAPK6, MAPK8, MAPK8IP3, MAPK9, MAPK9-DT, MAPKAP1, MAPKAPK3, MAPKAPK5, MAPKAPK5-AS1, MAPRE2, MARCHF2, MARCHF5, MARF1, MARK4, MARS1, MAST1, MAST2, MASTL,
MAT2A, MAT2B, MATCAP2, MATN1, MATN1-AS1, MAU2, MAX, MB, MBD1, MBD3, MBD5, MBD6, MBNL1, MBNL2, MBNL3, MBTD1, MBTPS1, MBTPS2, MCAM, MCAT, MCCC2, MCEE, MCF2L, MCF2L2, MCM2,
MCM3, MCM3AP, MCM4, MCM5, MCM8-AS1, MCM9, MCMBP, MCOLN1, MCPH1, MCRIP1, MCRIP2, MCRS1, MCTP2, MCTS1, MCTS2, MCUR1, MDC1, MDH1, MDH1B, MDH2, MDM2, MDM4, MDN1, MDP1, ME3,
MEAF6, MECOM, MECR, MED11, MED15, MED17, MED18, MED19, MED22, MED23, MED26, MED29, MED6, MED8, MED9, MEF2A, MEF2C, MEGF11, MEI1, MEIS1, MEIS2, MELTF, MEMO1P4, MEN1, MEPCE,
MESP1, METAP1D, Metazoa_SRP, METTL13, METTL14, METTL14-DT, METTL15, METTL16, METTL17, METTL18, METTL21A, METTL23, METTL25, METTL25B, METTL26, METTL2A, METTL2B, METTL3, METTL6, METTL8, METTL9, MEX3A, MFAP3, MFF, MFF-DT,
MFN1, MFN2, MFNG, MFSD1, MFSD11, MFSD2B, MFSD6, MFSD8, MGA, MGAT1, MGAT2, MGLL, MGMT, MGRN1, MGST2, MIA, MIA3, MIATNB, MIB2, MICAL2, MICALL2, MICOS10, MICOS10-DT, MICOS13, MID1IP1,
MIEF1, MIEN1, MIER1, MIER3, MIF4GD, MIF4GD-DT, MIGA1, MIIP, MILR1, MIMS1, MIMS2, MINCR, MINDY1, MINDY2, MINDY2-DT, MINDY3, MINPP1, MIOS, MIOX, MIP, MIPEPP3, MIR100HG, MIR1205, MIR1207, MIR1208,
MIR1250, MIR1289-1, MIR1302-3, MIR145, MIR181A2, MIR181A2HG, MIR191, MIR1911, MIR194-2HG, MIR199B, MIR22HG, MIR3124, MIR3143, MIR3154, MIR3189, MIR3193, MIR320A, MIR335, MIR3646, MIR3666, MIR3671, MIR3677, MIR378D2HG, MIR3912, MIR3913-1,
MIR3928, MIR422A, MIR4422, MIR4435-2, MIR4437, MIR4453HG, MIR4458HG, MIR4470, MIR4472-2, MIR4512, MIR4515, MIR4519, MIR451B, MIR4638, MIR4650-2, MIR4664, MIR4697HG, MIR4727, MIR4733HG, MIR4734, MIR4754, MIR4766, MIR4772, MIR4999, MIR499B,
MIR5087, MIR5091, MIR5093, MIR5188, MIR548AL, MIR548AW, MIR548K, MIR5694, MIR5696, MIR5698, MIR584, MIR638, MIR640, MIR648, MIR659, MIR6771, MIR6781, MIR6786, MIR6790, MIR6853, MIR6892, MIR7-3, MIR7-3HG, MIR7155, MIR759,
MIR762HG, MIR924HG, MIR933, MIR99AHG, MIRLET7IHG, MIS12, MIS18A, MIS18BP1, MISFA, MITD1, MITF, MIX23, MKKS, MKNK1, MKNK2, MKRN2, MKS1, MLEC, MLF1, MLF1-DT, MLF2, MLH1, MLH3, MLKL, MLLT1,
MLST8, MMAB, MMACHC, MMADHC, MMEL1, MMP11, MMP15, MMRN2, MMS19, MMUT, MNAT1, MNS1, MNT, MOB1A, MOBP, MOCS1, MOCS3, MOGAT3, MOGS, MOK, MON1A, MON1B, MON2, MORC3, MORF4L1,
MORN1, MORN2, MORN4, MOSMO, MOV10L1, MPC1L, MPC2, MPG, MPHOSPH10, MPHOSPH8, MPHOSPH9, MPI, MPLKIP, MPND, MPP2, MPPE1, MPST, MPV17L2, MPZ, MRAS, MRC2, MRE11, MRFAP1, MRFAP1L1, MRM1,
MRM3, MRNIP, MRNIP-DT, MROH1, MROH2B, MROH8, MRPL1, MRPL10, MRPL11, MRPL12, MRPL13, MRPL14, MRPL15, MRPL16, MRPL18, MRPL19, MRPL2, MRPL20, MRPL20-AS1, MRPL21, MRPL24, MRPL27, MRPL28, MRPL3, MRPL30,
MRPL32, MRPL33, MRPL35, MRPL36, MRPL38, MRPL39, MRPL4, MRPL40, MRPL41, MRPL43, MRPL44, MRPL46, MRPL47, MRPL48, MRPL49, MRPL50, MRPL51, MRPL52, MRPL53, MRPL55, MRPL57, MRPL57P6, MRPL57P8, MRPL58, MRPL9,
MRPS10, MRPS11, MRPS12, MRPS14, MRPS15, MRPS16, MRPS17, MRPS18A, MRPS18B, MRPS18C, MRPS2, MRPS21, MRPS22, MRPS23, MRPS25, MRPS26, MRPS27, MRPS28, MRPS30, MRPS30-DT, MRPS31, MRPS31P5, MRPS33, MRPS35, MRPS9,
MRRF, MRS2, MRTFA, MRTO4, MS4A13, MS4A6A, MS4A6E, MSANTD4, MSH3, MSH5, MSH6, MSL1, MSL2, MSRB2, MSRB3, MST1, MSX1, MT-ATP6, MT-CO2, MT-CO3, MT-CYB, MT-ND1, MT-ND2, MT-ND3, MT-ND4,
MT-ND4L, MT-ND5, MT-ND6, MT-RNR1, MT-TA, MT-TC, MT-TD, MT-TE, MT-TF, MT-TG, MT-TI, MT-TL1, MT-TL2, MT-TM, MT-TN, MT-TP, MT-TR, MT-TS1, MT-TS2, MT-TT, MT-TV, MT-TY, MT1E, MT1P3, MTA1,
MTA2, MTA3, MTARC1, MTBP, MTCH1, MTCH2, MTCH2P2, MTCO3P12, MTERF1, MTERF3, MTERF4, MTF2, MTFR1, MTFR1L, MTFR2, MTG1, MTG2, MTHFD2, MTIF2, MTIF3, MTLN, MTM1, MTMR1, MTMR12, MTMR2,
MTMR4, MTMR9, MTND5P11, MTND6P4, MTO1, MTOR, MTPAP, MTPN, MTR, MTRES1, MTRF1, MTRF1L, MTRR, MTTP, MTX1, MTX2, MTX3, MUC6, MUL1, MUTYH, MVB12A, MVD, MVK, MVP, MXD1,
MXD4, MXI1, MYADM, MYBBP1A, MYBL1, MYC, MYCL, MYD88, MYEOV, MYG1, MYH9, MYL12-AS1, MYL12B, MYL5, MYL6B, MYL6B-AS1, MYLK, MYNN, MYO18A, MYO18B, MYO1D, MYO1E, MYO1G, MYO3B-AS1, MYO5A,
MYO5B, MYO5C, MYO9A, MYO9B, MYORG, MYSM1, MZT1, N4BP1, N4BP2, N4BP2L1, N4BP2L2, NAA11, NAA15, NAA20, NAA30, NAA35, NAA38, NAA40, NAA50, NAA60, NAA80, NAAA, NAALADL1, NACA, NACC1,
NACC2, NADK, NADK2, NADSYN1, NAF1, NAGK, NAGPA, NAIF1, NANOS3, NAPB, NAPEPLD, NAPG, NAPRT, NARF, NARF-AS2, NARS1, NAT1, NAT10, NAT8, NAV3, NAXD, NAXE, NBN, NBPF1, NBR1,
NBR2, NCAM1, NCAPD2, NCAPD3, NCAPG, NCAPH2, NCBP1, NCBP2, NCBP2AS2, NCDN, NCEH1, NCK1, NCK1-DT, NCK2, NCKAP5-AS2, NCLN, NCOA1, NCOA2, NCOA4, NCOA5, NCOA7, NCOR1, NCOR2, NCSTN, NDC1,
NDE1, NDEL1, NDOR1, NDRG1, NDST1, NDST2, NDST4, NDUFA10, NDUFA12, NDUFA13, NDUFA2, NDUFA3, NDUFA5, NDUFA6, NDUFA6-DT, NDUFA7, NDUFAB1, NDUFAF1, NDUFAF3, NDUFAF5, NDUFAF6, NDUFAF7, NDUFAF8, NDUFB1, NDUFB10,
NDUFB2, NDUFB3, NDUFB4, NDUFB5, NDUFB6, NDUFB7, NDUFB9, NDUFC1, NDUFC2, NDUFC2-KCTD14, NDUFS1, NDUFS2, NDUFS3, NDUFS5, NDUFS6, NDUFS7, NDUFV1, NDUFV1-DT, NDUFV3, NEAT1, NECAB3, NECAP1, NECAP2, NECTIN1, NEDD1,
NEDD4L, NEDD8, NEDD8-MDP1, NEDD9, NEFHP1, NEIL3, NEK10, NEK11, NEK2, NEK9, NELFA, NELFB, NELFE, NEMF, NEMP2, NEMP2-DT, NEPRO-AS1, NEU1, NEURL2, NEURL4, NEUROG2-AS1, NF2, NFATC1, NFATC2IP, NFE2,
NFE2L1, NFE2L2, NFIA, NFIA-AS1, NFIB, NFIX, NFKBIA, NFKBIB, NFKBID, NFKBIL1, NFKBIZ, NFRKB, NFS1, NFX1, NFXL1, NFYB, NFYC, NGEF, NGLY1, NGRN, NHP2, NIBAN2, NIBAN3, NICN1, NID2,
NIF3L1, NIFK-AS1, NIN, NINJ2, NIP7, NIPAL3, NIPSNAP1, NIPSNAP2, NIPSNAP3A, NIPSNAP3B, NIT2, NKAP, NKAPD1, NKAPP1, NKIRAS1, NKPD1, NLK, NLN, NLRC5, NLRP1, NLRP14, NLRP6, NLRX1, NMD3, NME1,
NME1-NME2, NME2, NME6, NME7, NME9, NMNAT1, NMRK1, NMT1, NMT2, NNMT, NNT, NOA1, NOC3L, NOC4L, NOCT, NOD2, NOL11, NOL12, NOL4, NOL7, NOL8, NOL9, NOLC1, NOP10, NOP14,
NOP16, NOP2, NOP53, NOP9, NORAD, NOS3, NOSIP, NOTCH3, NOVA1, NOVA1-DT, NOX5, NOXO1, NOXRED1, NPAP1, NPEPPSP1, NPHP1, NPHP4, NPHS1, NPIPB2, NPL, NPLOC4, NPM1, NPRL2, NQO2, NQO2-AS1,
NR0B2, NR1D1, NR1D2, NR1H2, NR1H3, NR2C1, NR2C2, NR2F1, NR2F2, NR3C1, NR3C2, NR4A1, NR6A1, NRBF2, NRBP2, NRDC, NRDE2, NRG4, NRIP1, NRL, NRSN2, NSA2, NSDHL, NSFL1C, NSL1,
NSMAF, NSMCE1, NSMCE1-DT, NSMCE2, NSRP1, NSUN2, NSUN4, NSUN5, NSUN5P2, NSUN6, NT5C, NT5C3A, NT5DC1, NTAN1, NTHL1, NTPCR, NTS, NUB1, NUBP1, NUBP2, NUBPL, NUCB1, NUCB1-AS1, NUCB2, NUCKS1,
NUDCD1, NUDCD2, NUDCD3, NUDT12, NUDT13, NUDT16-DT, NUDT16L2P, NUDT21, NUDT3, NUDT4, NUDT5, NUDT6, NUDT8, NUDT9, NUF2, NUFIP1, NUFIP2, NUMA1, NUP107, NUP133, NUP153, NUP155, NUP160, NUP188, NUP205,
NUP210, NUP214, NUP35, NUP37, NUP42, NUP43, NUP54, NUP58, NUP62CL, NUP85, NUP88, NUP93, NUP93-DT, NUS1, NUTF2, NUTM1, NUTM2B-AS1, NVL, NXF1, NXPE3, NXT1, NXT2, NYAP1, OAS1, OASL2P,
OAT, OAZ2, OAZ3, OBI1, OBSL1, OCEL1, OCIAD1, ODAD3, ODR4, OGDH, OGFOD1, OGFOD2, OGFOD3, OGFR, OGFR-AS1, OGG1, OGT, OLA1, OLAH, OLR1, OPA1, OPA3, OPTC, OR14C36, OR52N2,
ORAI2, ORC2, ORC3, ORC4, ORC5, ORMDL1, ORMDL2, ORMDL3, OSBPL11, OSBPL5, OSCAR, OSER1, OSER1-DT, OSGEPL1, OSGEPL1-AS1, OSTF1, OTOA, OTUB1, OTUD4, OTUD5, OTUD6B, OTUD6B-AS1, OTUD7A, OTUD7B, OTULIN,
OTULIN-DT, OVCA2, OXA1L, OXA1L-DT, OXLD1, OXNAD1, OXSM, P2RX1, P2RX5, P2RX6, P2RX7, P2RY6, P3H3, P3H4, P4HB, PA2G4, PAAF1, PABPC1, PABPC4, PABPN1, PACRG, PACRGL, PACS2, PACSIN2, PAF1,
PAFAH1B2, PAFAH2, PAICS, PAIP1P1, PALB2, PALM, PALMD, PAM16, PAN2, PANK2, PANK3, PANK4, PANO1, PAPLN, PAPOLA, PAPSS1, PAQR3, PARD6A, PARG, PARGP1, PARK7, PARL, PARN, PARP1, PARP10,
PARP12, PARP15, PARP2, PARP3, PARP4, PARPBP, PARS2, PASK, PATL1, PATL1-DT, PATL2, PATZ1, PAWR, PAX6, PAXBP1, PBRM1, PBX1-AS1, PC, PCAT19, PCBP1, PCBP1-AS1, PCBP2, PCBP4, PCCA, PCCB
